# ionic stress resistance: increased (lithium chloride)

Organism: Saccharomyces cerevisiae S288C
Source: Saccharomyces Genome Database phenotype annotations

Genes whose perturbation gives this phenotype (2):
- YPI1 (type 1 protein phosphatase-activating protein YPI1): overexpression, classical genetics PMID:22367039
- PLC1 (phosphatidylinositol phospholipase C): null, classical genetics, permissive temperature (23°C) PMID:8395015

Parent terms: is a ionic stress resistance: increased
